diagonal part of septum
Mus musculus, Enrichr library Allen Brain Atlas

Set type: genes expressed above or below the brain average in a brain structure
Resource: http://www.brain-map.org/

Up-regulated or higher (301):
Exoc3, Slc6a1, Tmem176a, C6ORF15, Acoxl, Sema3c, Or51i2, Ythdc1, Gsx1, C17ORF75, Dusp10, Tmc7, Mapkap1, Mrgpre, Cnn2, Nphs2, Irf7, Epx, Hap1, Rab4b, C1qtnf3, Gusb, Rabif, S100pbp, Zdbf2,
Gabrg1, Ntrk1, Derl2, Postn, Adora2a, Cbx7, Mark4, Aco1, Dlk1, Upb1, Slc32a1, Or52b4, Rab3b, Tmem65, Htr1a, Acsm5, Sar1a, Rassf8, Zscan20, Zcrb1, Rbm4b, Tdrd7, Csrnp3, Kiss1r, Or51f2,
Insrr, Mttp, Xpo1, C17ORF80, Htr4, Cadm1, Erp44, Cxcl10, Fut7, Mesd, Bmx, Grtp1, Ipo9, Tiam2, Frmpd2, Slc5a11, Rest, Rimklb, Six3, Agrp, Lrrc38, Podxl2, Adamts12, Hspb8, Tacr1,
Golga5, Amigo1, Msgn1, Hook2, C3ORF67, Fstl5, Lbx1, Rxfp3, Ap2m1, Trpc7, Sh2d7, Syt4, Atg9b, Prkcsh, Angptl7, Entpd1, Tmem183a, Unc79, Gpr149, Ctns, Elmo1, Scarb2, Lancl3, Lmo7, Acadvl,
Tspan10, Nrsn2, Lrrc55, Slc18a3, Cd44, Hhat, Aldh4a1, Zswim2, Zfp804a, C12ORF60, C1ORF54, Ndn, Stard3nl, Odf1, Atp11b, Hoxd10, Tmpo, Fhl1, Myd88, Lhx6, Ranbp6, Naaladl2, Mesp1, Glt6d1, Cartpt,
ZNF658, Slc5a7, Txnip, Satb1, Galntl6, Tnrc6a, Chat, Prkn, Sgcd, Wdr6, Il13ra1, Mdc1, Gad2, Zic1, Snx33, Ppp1r16a, Spag11b, Tsn, Pdik1l, Ralyl, Tifa, Acsl5, Thbs2, Dync2h1, Prmt2,
Rit2, Plac1, Mn1, Vps28, Kcnd3, Aicda, Trpc5, Fxyd6, Vav1, Mid2, Lypd6, Parp8, Cnga2, Phyh, Polk, Snrpd2, Idh2, Gpr65, Cyp24a1, Uckl1, Ascl1, Dhrs13, Etfb, Lpar5, Mzf1,
C1ORF146, Calcr, Rbbp6, Plk5, Eps8l2, Or2v2, Gad1, Pilra, C19ORF24, Pcdhac1, Stab1, Trp53bp1, Glra2, Orc5, Mzt1, Pgc, Magel2, Bace2, Nts, Lfng, Ptp4a3, Ufsp1, P2ry10, Esr1, Pgls,
Sfxn2, Nrp2, Efhd1, Ssbp4, Rab44, Cln3, Epm2aip1, Gbx1, Cd200r1, Cdh8, Plb1, Ngb, Il17b, Aldh16a1, Gpr88, Mapt, Insyn2a, Dner, Itih3, Gja1, Ankrd13d, P3h3, Dync1li1, Gnl3l, Rftn1,
Oxt, Col18a1, Gal, Gtf3c5, Igbp1, Ngfr, Elovl6, Il4i1, Bet1, Ccdc180, Slc22a2, Grk1, Leo1, Ints8, Chek1, Tacr3, Usp11, Elfn1, Sulf2, Isoc1, Spink1, Cnr1, Phb1, Evl, Creb1,
Alcam, Tyms, Spcs2, Cacna2d2, Tfcp2, Shh, Sh3kbp1, Mchr1, Gnrh1, Wsb1, Ovgp1, Fahd1, Mest, Rcn1, Abcc6, Isl1, Tril, Tm4sf20, Arl10, Osbpl9, Pglyrp3, Baiap3, Peg10, Slc10a4, Capza1,
Cpb1, Ankmy2, Plce1, KIAA1024L, Vat1, Kctd20, Gnai2, Gprin3, Scn3a, Gpc3, Zcchc12, Coq8b, Tial1, Eno4, Stard4, Acly, Cnga4, Sfrp2, Entpd8, Lonp2, Lpar3, Penk, Zbtb20, Bcl2l10, Angel2,
LOC728392

Down-regulated or lower (300):
C5ORF15, Agmat, Kcnj1, Wdr89, Ifi35, Mon1a, Adipor1, Sae1, Bcl2l13, Capn3, Kif5b, Brap, Dsn1, Dsp, Fermt3, Upp2, Prkaa1, Myo7a, Trim54, C10ORF71, Ammecr1l, Ube2d2a, Thap12, Pdcd2, Tas1r2,
Svil, Ddx56, Mapkapk3, Borcs8, Stat5a, Ssna1, Tbx22, Rpa3, Tab3, Ccdc33, Fnip2, Tpx2, Hus1b, C1ORF131, Ube2r2, Hps6, Fbxo30, Fbln5, Tomm22, Gng3, KIAA0355, Acsm3, Pnpla3, Uspl1, Otud7b,
Pomp, Yrdc, Grb7, Commd9, Wars2, Lcorl, Kcnk1, Mrpl52, Dtx2, Sftpd, Pck1, Nudt12, Kif26b, Zfp407, Rhou, Foxr2, Tmem177, Cxcr6, Inhbb, Sarm1, pc, Atp2a3, Adora1, Dcp2, Tut4,
Tbx19, Phf21a, Mrgprf, Insr, Sord, Rad54l2, Hmbox1, Spdya, Itgb6, Npvf, Hoxd1, Rhov, Asap2, Slc29a2, Sertad3, Agap1, Rgp1, Cdnf, Rbfa, Zfp507, Ei24, Il12b, Psd4, Klb, Psmf1,
Scnn1b, Slc16a1, Nr2f1, Gpatch3, Ube2b, Greb1, Tgm5, Ccdc43, Cimip2b, Itih4, Phospho1, Zbtb43, Tmem208, Fcgbp, Lrg1, Tnks2, Sack1f, LOC100132146, Nox3, Nmnat1, Mme, Rnf217, Dapk3, Zbtb4, Tlx3,
Lsg1, Gtf2a1l, Stoml2, Tcap, Scel, Npm2, Tspan12, Parp16, Zcchc2, Slc11a1, Treh, Dpp7, Acox2, Zkscan3, Tln2, C9ORF114, Tmem62, HIST2H2BF, Svopl, Tapt1, Micu1, Larp6, C9ORF156, Sdsl, Tuft1,
Lig3, Lin54, Mrpl53, Klhl18, Ppp2r3c, Dele1, Gas2, Dnaaf10, Larp4b, Vgll4, Trnau1ap, Mphosph8, Guca1a, Bend6, Ythdf1, Kctd18, Rhoj, Crppa, Extl2, Psmb3, Cdc45, Ddx49, Skic2, Urb2, Wdr70,
Kif7, Rbmx, Zfp638, Snf8, Tmprss4, Rfx7, Samd15, Ankrd9, Fbxl9, C1qtnf12, Coasy, Rbp7, Alkbh2, Cep57, Zfp354c, Bud23, Dnajb14, Dtx3l, Hddc2, Ythdc2, Vwc2, Plekho1, Luzp2, Psca, Cars1,
Nsun4, Zfp322a, Ccdc134, Npnt, C1ORF194, Osgin2, Adamts17, Telo2, Wnt10b, Rabgap1l, Gatad2a, Rap1gap2, Cys1, Il10ra, Pla2g5, Odf4, Bfsp2, Dhx37, Sall2, Txnl4a, Fam89a, Zfp526, Rbm41, Vdr, ZNF184,
Mutyh, C5ORF22, P2rx5, Tbl3, Dazap2, Zfp112, Rxrb, Ulk4, Med18, Uba3, Mybphl, Dapl1, Dmrt1, Edn3, Srsf11, Ddx20, Psrc1, Poglut1, Insm2, Septin2, Fam78a, C7ORF55, Cndp2, P2rx4, Tmem43,
Mfsd8, Mrm1, Mrpl55, Sytl1, C19ORF40, Clcnka, Mgst3, C2cd3, Pofut1, Tcf19, Cd70, Vsig1, Plaa, Zkscan6, Ccdc102a, Anapc11, Fibin, Cep68, Iqub, C1ql4, Pgf, Csnk1d, Steap4, UGT1A4, Adgrf3,
Ecm1, Dcaf6, Tbp, Taf3, Ube2g1, Sgo1, Gcdh, Efr3a, Sec23ip, Zfp36, Gnb5, Cript, Tfap2c, Zfp704, Il1r1, Uggt1, Nsrp1, Diras2, Ahdc1, Mlycd, Csrp3, Nsd2, Mtus1, Ddx46, Eme1
